Disease: autoimmune lymphoproliferative syndrome type 2B
Species: Homo sapiens
Database: Alliance of Genome Resources disease annotations
Description: An autoimmune lymphoproliferative syndrome that has material basis in homozygous mutation in the CASP8 gene on chromosome 2q33.
Identifier: DOID:0110116
Synonyms: ALPS2B; ALPS with recurrent viral infections; autoimmune lymphoproliferative syndrome type 2B (ALPS2B); autoimmune lymphoproliferative syndrome, type IIB; autoimmune lymphoproliferative syndrome with recurrent viral infections; caspase 8 deficiencies
Parent terms: is a autosomal recessive disease; is a autoimmune lymphoproliferative syndrome
Evidence codes: IAGP association of genotype and phenotype; IEA electronic annotation

Associated genes (1):
- CASP8 (caspase 8): implicated via orthology, IEA based on Casp8 (Mmu) | implicated, IAGP
